negative regulation of cell population proliferation (GO:0008285) (part 1 of 2)
Homo sapiens, miEAA, GO Annotations indirect mature

microRNAs (2173):
hsa-let-7a-2-3p, hsa-let-7a-3p, hsa-let-7a-5p, hsa-let-7b-3p, hsa-let-7b-5p, hsa-let-7c-5p, hsa-let-7d-3p, hsa-let-7d-5p, hsa-let-7e-3p, hsa-let-7e-5p, hsa-let-7f-1-3p, hsa-let-7f-2-3p, hsa-let-7f-5p, hsa-let-7g-3p, hsa-let-7g-5p, hsa-let-7i-3p, hsa-let-7i-5p, hsa-miR-1-3p, hsa-miR-1-5p, hsa-miR-100-3p, hsa-miR-100-5p, hsa-miR-101-3p, hsa-miR-103a-2-5p, hsa-miR-103a-3p, hsa-miR-105-5p,
hsa-miR-106a-3p, hsa-miR-106a-5p, hsa-miR-106b-3p, hsa-miR-106b-5p, hsa-miR-107, hsa-miR-10a-3p, hsa-miR-10a-5p, hsa-miR-10b-3p, hsa-miR-10b-5p, hsa-miR-1178-3p, hsa-miR-1178-5p, hsa-miR-1179, hsa-miR-1180-3p, hsa-miR-1182, hsa-miR-1183, hsa-miR-1184, hsa-miR-1185-1-3p, hsa-miR-1185-2-3p, hsa-miR-1185-5p, hsa-miR-1193, hsa-miR-1197, hsa-miR-1199-3p, hsa-miR-1199-5p, hsa-miR-1200, hsa-miR-1202,
hsa-miR-1203, hsa-miR-1205, hsa-miR-1206, hsa-miR-1207-5p, hsa-miR-1208, hsa-miR-122-5p, hsa-miR-1224-3p, hsa-miR-1224-5p, hsa-miR-1225-3p, hsa-miR-1226-3p, hsa-miR-1226-5p, hsa-miR-1227-3p, hsa-miR-1227-5p, hsa-miR-1228-3p, hsa-miR-1228-5p, hsa-miR-1229-3p, hsa-miR-1229-5p, hsa-miR-122b-3p, hsa-miR-122b-5p, hsa-miR-1233-3p, hsa-miR-1233-5p, hsa-miR-1234-3p, hsa-miR-1236-3p, hsa-miR-1236-5p, hsa-miR-1237-3p,
hsa-miR-1237-5p, hsa-miR-1238-3p, hsa-miR-124-3p, hsa-miR-124-5p, hsa-miR-1245b-3p, hsa-miR-1246, hsa-miR-1247-3p, hsa-miR-1248, hsa-miR-1249-5p, hsa-miR-1250-3p, hsa-miR-1251-3p, hsa-miR-1251-5p, hsa-miR-1252-3p, hsa-miR-1252-5p, hsa-miR-1253, hsa-miR-1255a, hsa-miR-1255b-2-3p, hsa-miR-1255b-5p, hsa-miR-1256, hsa-miR-1257, hsa-miR-1258, hsa-miR-125a-3p, hsa-miR-125a-5p, hsa-miR-125b-1-3p, hsa-miR-125b-2-3p,
hsa-miR-125b-5p, hsa-miR-1260a, hsa-miR-1260b, hsa-miR-1261, hsa-miR-1262, hsa-miR-1263, hsa-miR-1264, hsa-miR-1265, hsa-miR-1266-3p, hsa-miR-1266-5p, hsa-miR-1267, hsa-miR-1268a, hsa-miR-1268b, hsa-miR-127-3p, hsa-miR-127-5p, hsa-miR-1270, hsa-miR-1271-5p, hsa-miR-1272, hsa-miR-1273h-5p, hsa-miR-1275, hsa-miR-1276, hsa-miR-1277-3p, hsa-miR-1277-5p, hsa-miR-1279, hsa-miR-128-1-5p,
hsa-miR-128-2-5p, hsa-miR-128-3p, hsa-miR-1281, hsa-miR-1283, hsa-miR-1284, hsa-miR-1285-3p, hsa-miR-1285-5p, hsa-miR-1286, hsa-miR-1287-3p, hsa-miR-1287-5p, hsa-miR-1288-3p, hsa-miR-1288-5p, hsa-miR-1289, hsa-miR-129-1-3p, hsa-miR-129-2-3p, hsa-miR-129-5p, hsa-miR-1292-3p, hsa-miR-1292-5p, hsa-miR-1293, hsa-miR-1294, hsa-miR-1295b-3p, hsa-miR-1295b-5p, hsa-miR-1296-3p, hsa-miR-1296-5p, hsa-miR-1297,
hsa-miR-1298-3p, hsa-miR-1298-5p, hsa-miR-1299, hsa-miR-1301-3p, hsa-miR-1301-5p, hsa-miR-1302, hsa-miR-1303, hsa-miR-1304-3p, hsa-miR-1304-5p, hsa-miR-1305, hsa-miR-1306-5p, hsa-miR-1307-3p, hsa-miR-130a-3p, hsa-miR-130a-5p, hsa-miR-130b-3p, hsa-miR-130b-5p, hsa-miR-132-3p, hsa-miR-1321, hsa-miR-1322, hsa-miR-1323, hsa-miR-133a-3p, hsa-miR-133b, hsa-miR-134-3p, hsa-miR-134-5p, hsa-miR-1343-3p,
hsa-miR-1343-5p, hsa-miR-135a-3p, hsa-miR-135a-5p, hsa-miR-135b-5p, hsa-miR-136-5p, hsa-miR-137-3p, hsa-miR-138-2-3p, hsa-miR-138-5p, hsa-miR-139-3p, hsa-miR-139-5p, hsa-miR-140-3p, hsa-miR-140-5p, hsa-miR-141-3p, hsa-miR-141-5p, hsa-miR-142-3p, hsa-miR-142-5p, hsa-miR-143-3p, hsa-miR-143-5p, hsa-miR-144-3p, hsa-miR-144-5p, hsa-miR-145-3p, hsa-miR-145-5p, hsa-miR-1468-3p, hsa-miR-146a-3p, hsa-miR-146a-5p,
hsa-miR-146b-5p, hsa-miR-1470, hsa-miR-1471, hsa-miR-147a, hsa-miR-148a-3p, hsa-miR-148a-5p, hsa-miR-148b-3p, hsa-miR-148b-5p, hsa-miR-149-3p, hsa-miR-149-5p, hsa-miR-150-3p, hsa-miR-150-5p, hsa-miR-151a-3p, hsa-miR-151a-5p, hsa-miR-151b, hsa-miR-152-3p, hsa-miR-152-5p, hsa-miR-153-3p, hsa-miR-153-5p, hsa-miR-1537-5p, hsa-miR-1539, hsa-miR-155-3p, hsa-miR-155-5p, hsa-miR-1587, hsa-miR-15a-3p,
hsa-miR-15a-5p, hsa-miR-15b-3p, hsa-miR-15b-5p, hsa-miR-16-1-3p, hsa-miR-16-2-3p, hsa-miR-16-5p, hsa-miR-17-3p, hsa-miR-17-5p, hsa-miR-181a-2-3p, hsa-miR-181a-5p, hsa-miR-181b-2-3p, hsa-miR-181b-3p, hsa-miR-181b-5p, hsa-miR-181c-3p, hsa-miR-181c-5p, hsa-miR-181d-3p, hsa-miR-181d-5p, hsa-miR-182-3p, hsa-miR-182-5p, hsa-miR-1825, hsa-miR-1827, hsa-miR-183-3p, hsa-miR-183-5p, hsa-miR-184, hsa-miR-185-3p,
hsa-miR-185-5p, hsa-miR-186-3p, hsa-miR-186-5p, hsa-miR-187-5p, hsa-miR-188-3p, hsa-miR-188-5p, hsa-miR-18a-3p, hsa-miR-18a-5p, hsa-miR-18b-3p, hsa-miR-1908-3p, hsa-miR-1908-5p, hsa-miR-1909-3p, hsa-miR-1909-5p, hsa-miR-190a-3p, hsa-miR-190a-5p, hsa-miR-190b-5p, hsa-miR-191-3p, hsa-miR-191-5p, hsa-miR-1910-3p, hsa-miR-1911-3p, hsa-miR-1912-3p, hsa-miR-1913, hsa-miR-1914-5p, hsa-miR-1915-3p, hsa-miR-192-3p,
hsa-miR-192-5p, hsa-miR-193a-3p, hsa-miR-193a-5p, hsa-miR-193b-3p, hsa-miR-193b-5p, hsa-miR-194-3p, hsa-miR-194-5p, hsa-miR-195-3p, hsa-miR-195-5p, hsa-miR-196a-3p, hsa-miR-196a-5p, hsa-miR-196b-3p, hsa-miR-196b-5p, hsa-miR-197-3p, hsa-miR-197-5p, hsa-miR-1972, hsa-miR-1976, hsa-miR-198, hsa-miR-199a-3p, hsa-miR-199a-5p, hsa-miR-199b-3p, hsa-miR-19a-3p, hsa-miR-19a-5p, hsa-miR-19b-1-5p, hsa-miR-19b-2-5p,
hsa-miR-19b-3p, hsa-miR-200a-3p, hsa-miR-200a-5p, hsa-miR-200b-3p, hsa-miR-200b-5p, hsa-miR-200c-3p, hsa-miR-200c-5p, hsa-miR-202-3p, hsa-miR-202-5p, hsa-miR-203a-3p, hsa-miR-203a-5p, hsa-miR-203b-3p, hsa-miR-204-3p, hsa-miR-204-5p, hsa-miR-205-3p, hsa-miR-205-5p, hsa-miR-2052, hsa-miR-2053, hsa-miR-2054, hsa-miR-206, hsa-miR-208a-3p, hsa-miR-208a-5p, hsa-miR-208b-3p, hsa-miR-208b-5p, hsa-miR-20a-3p,
hsa-miR-20a-5p, hsa-miR-20b-3p, hsa-miR-20b-5p, hsa-miR-21-3p, hsa-miR-21-5p, hsa-miR-210-3p, hsa-miR-210-5p, hsa-miR-211-3p, hsa-miR-211-5p, hsa-miR-2110, hsa-miR-2113, hsa-miR-2114-3p, hsa-miR-2114-5p, hsa-miR-2115-3p, hsa-miR-2115-5p, hsa-miR-2116-3p, hsa-miR-212-3p, hsa-miR-212-5p, hsa-miR-214-3p, hsa-miR-214-5p, hsa-miR-215-3p, hsa-miR-215-5p, hsa-miR-216a-3p, hsa-miR-216a-5p, hsa-miR-216b-3p,
hsa-miR-216b-5p, hsa-miR-217-5p, hsa-miR-218-1-3p, hsa-miR-218-2-3p, hsa-miR-218-5p, hsa-miR-219a-1-3p, hsa-miR-219a-2-3p, hsa-miR-219a-5p, hsa-miR-219b-3p, hsa-miR-219b-5p, hsa-miR-22-3p, hsa-miR-221-3p, hsa-miR-221-5p, hsa-miR-222-3p, hsa-miR-222-5p, hsa-miR-223-3p, hsa-miR-223-5p, hsa-miR-224-3p, hsa-miR-224-5p, hsa-miR-2276-3p, hsa-miR-2276-5p, hsa-miR-2277-3p, hsa-miR-2278, hsa-miR-2355-3p, hsa-miR-2355-5p,
hsa-miR-2392, hsa-miR-23a-3p, hsa-miR-23a-5p, hsa-miR-23b-3p, hsa-miR-23b-5p, hsa-miR-23c, hsa-miR-24-1-5p, hsa-miR-24-3p, hsa-miR-2467-3p, hsa-miR-25-3p, hsa-miR-25-5p, hsa-miR-2681-5p, hsa-miR-2682-5p, hsa-miR-26a-1-3p, hsa-miR-26a-2-3p, hsa-miR-26a-5p, hsa-miR-26b-3p, hsa-miR-26b-5p, hsa-miR-27a-3p, hsa-miR-27a-5p, hsa-miR-27b-3p, hsa-miR-27b-5p, hsa-miR-28-3p, hsa-miR-28-5p, hsa-miR-2861,
hsa-miR-296-3p, hsa-miR-296-5p, hsa-miR-297, hsa-miR-298, hsa-miR-299-3p, hsa-miR-299-5p, hsa-miR-29a-3p, hsa-miR-29a-5p, hsa-miR-29b-1-5p, hsa-miR-29b-2-5p, hsa-miR-29b-3p, hsa-miR-29c-3p, hsa-miR-29c-5p, hsa-miR-300, hsa-miR-301a-3p, hsa-miR-301a-5p, hsa-miR-301b-3p, hsa-miR-301b-5p, hsa-miR-302a-3p, hsa-miR-302a-5p, hsa-miR-302b-3p, hsa-miR-302b-5p, hsa-miR-302c-3p, hsa-miR-302c-5p, hsa-miR-302d-3p,
hsa-miR-302d-5p, hsa-miR-302e, hsa-miR-302f, hsa-miR-3064-3p, hsa-miR-3064-5p, hsa-miR-3065-3p, hsa-miR-3065-5p, hsa-miR-3074-3p, hsa-miR-3074-5p, hsa-miR-30a-3p, hsa-miR-30a-5p, hsa-miR-30b-3p, hsa-miR-30b-5p, hsa-miR-30c-1-3p, hsa-miR-30c-2-3p, hsa-miR-30c-5p, hsa-miR-30d-3p, hsa-miR-30d-5p, hsa-miR-30e-3p, hsa-miR-30e-5p, hsa-miR-31-3p, hsa-miR-31-5p, hsa-miR-3116, hsa-miR-3117-3p, hsa-miR-3117-5p,
hsa-miR-3118, hsa-miR-3119, hsa-miR-3120-3p, hsa-miR-3120-5p, hsa-miR-3121-3p, hsa-miR-3121-5p, hsa-miR-3122, hsa-miR-3123, hsa-miR-3124-3p, hsa-miR-3125, hsa-miR-3126-3p, hsa-miR-3126-5p, hsa-miR-3127-3p, hsa-miR-3127-5p, hsa-miR-3128, hsa-miR-3129-3p, hsa-miR-3129-5p, hsa-miR-3130-3p, hsa-miR-3130-5p, hsa-miR-3132, hsa-miR-3133, hsa-miR-3134, hsa-miR-3135a, hsa-miR-3135b, hsa-miR-3136-3p,
hsa-miR-3136-5p, hsa-miR-3137, hsa-miR-3138, hsa-miR-3139, hsa-miR-3140-3p, hsa-miR-3140-5p, hsa-miR-3141, hsa-miR-3143, hsa-miR-3144-3p, hsa-miR-3144-5p, hsa-miR-3146, hsa-miR-3147, hsa-miR-3148, hsa-miR-3149, hsa-miR-3150a-3p, hsa-miR-3150b-3p, hsa-miR-3151-5p, hsa-miR-3152-3p, hsa-miR-3153, hsa-miR-3154, hsa-miR-3155a, hsa-miR-3155b, hsa-miR-3156-3p, hsa-miR-3157-3p, hsa-miR-3157-5p,
hsa-miR-3158-3p, hsa-miR-3158-5p, hsa-miR-3159, hsa-miR-3160-3p, hsa-miR-3160-5p, hsa-miR-3162-3p, hsa-miR-3162-5p, hsa-miR-3163, hsa-miR-3164, hsa-miR-3165, hsa-miR-3167, hsa-miR-3169, hsa-miR-3170, hsa-miR-3173-3p, hsa-miR-3173-5p, hsa-miR-3175, hsa-miR-3176, hsa-miR-3177-5p, hsa-miR-3178, hsa-miR-3179, hsa-miR-3180, hsa-miR-3180-3p, hsa-miR-3180-5p, hsa-miR-3182, hsa-miR-3183,
hsa-miR-3184-3p, hsa-miR-3184-5p, hsa-miR-3185, hsa-miR-3186-3p, hsa-miR-3186-5p, hsa-miR-3187-3p, hsa-miR-3187-5p, hsa-miR-3189-3p, hsa-miR-3189-5p, hsa-miR-3190-3p, hsa-miR-3190-5p, hsa-miR-3191-3p, hsa-miR-3192-3p, hsa-miR-3192-5p, hsa-miR-3194-3p, hsa-miR-3194-5p, hsa-miR-3195, hsa-miR-3196, hsa-miR-3198, hsa-miR-3199, hsa-miR-32-3p, hsa-miR-32-5p, hsa-miR-3201, hsa-miR-3202, hsa-miR-320a-3p,
hsa-miR-320b, hsa-miR-320c, hsa-miR-320d, hsa-miR-320e, hsa-miR-323a-3p, hsa-miR-323a-5p, hsa-miR-324-3p, hsa-miR-324-5p, hsa-miR-326, hsa-miR-328-3p, hsa-miR-328-5p, hsa-miR-329-3p, hsa-miR-329-5p, hsa-miR-330-3p, hsa-miR-330-5p, hsa-miR-331-3p, hsa-miR-331-5p, hsa-miR-335-3p, hsa-miR-335-5p, hsa-miR-337-3p, hsa-miR-337-5p, hsa-miR-338-3p, hsa-miR-338-5p, hsa-miR-339-5p, hsa-miR-33a-3p,
hsa-miR-33a-5p, hsa-miR-33b-3p, hsa-miR-340-3p, hsa-miR-340-5p, hsa-miR-342-3p, hsa-miR-342-5p, hsa-miR-345-3p, hsa-miR-345-5p, hsa-miR-346, hsa-miR-34a-3p, hsa-miR-34a-5p, hsa-miR-34b-3p, hsa-miR-34b-5p, hsa-miR-34c-3p, hsa-miR-34c-5p, hsa-miR-3529-3p, hsa-miR-3529-5p, hsa-miR-3605-5p, hsa-miR-3606-3p, hsa-miR-3606-5p, hsa-miR-3609, hsa-miR-361-3p, hsa-miR-361-5p, hsa-miR-3611, hsa-miR-3612,
hsa-miR-3613-3p, hsa-miR-3613-5p, hsa-miR-3614-5p, hsa-miR-3616-3p, hsa-miR-3616-5p, hsa-miR-3617-5p, hsa-miR-3618, hsa-miR-3619-5p, hsa-miR-362-3p, hsa-miR-3620-3p, hsa-miR-3620-5p, hsa-miR-3622b-5p, hsa-miR-363-3p, hsa-miR-363-5p, hsa-miR-3646, hsa-miR-3648, hsa-miR-3650, hsa-miR-3652, hsa-miR-3658, hsa-miR-3659, hsa-miR-365a-3p, hsa-miR-365a-5p, hsa-miR-365b-3p, hsa-miR-365b-5p, hsa-miR-3661,
hsa-miR-3662, hsa-miR-3663-3p, hsa-miR-3663-5p, hsa-miR-3664-3p, hsa-miR-3664-5p, hsa-miR-3665, hsa-miR-3666, hsa-miR-3667-3p, hsa-miR-3667-5p, hsa-miR-3668, hsa-miR-367-3p, hsa-miR-367-5p, hsa-miR-3670, hsa-miR-3671, hsa-miR-3672, hsa-miR-3674, hsa-miR-3675-3p, hsa-miR-3675-5p, hsa-miR-3677-5p, hsa-miR-3678-3p, hsa-miR-3679-3p, hsa-miR-3679-5p, hsa-miR-3680-3p, hsa-miR-3681-3p, hsa-miR-3681-5p,
hsa-miR-3682-5p, hsa-miR-3685, hsa-miR-3686, hsa-miR-3688-3p, hsa-miR-3688-5p, hsa-miR-3689a-3p, hsa-miR-3689a-5p, hsa-miR-3689b-3p, hsa-miR-3689b-5p, hsa-miR-3689c, hsa-miR-3689d, hsa-miR-3689e, hsa-miR-3689f, hsa-miR-369-3p, hsa-miR-3690, hsa-miR-3691-3p, hsa-miR-3691-5p, hsa-miR-3692-3p, hsa-miR-3692-5p, hsa-miR-370-3p, hsa-miR-370-5p, hsa-miR-3714, hsa-miR-371a-5p, hsa-miR-371b-3p, hsa-miR-371b-5p,
hsa-miR-372-3p, hsa-miR-372-5p, hsa-miR-373-3p, hsa-miR-373-5p, hsa-miR-374a-3p, hsa-miR-374a-5p, hsa-miR-374b-3p, hsa-miR-374b-5p, hsa-miR-374c-3p, hsa-miR-374c-5p, hsa-miR-375-3p, hsa-miR-376a-2-5p, hsa-miR-376a-5p, hsa-miR-376b-5p, hsa-miR-376c-5p, hsa-miR-377-3p, hsa-miR-377-5p, hsa-miR-378a-3p, hsa-miR-378a-5p, hsa-miR-378b, hsa-miR-378c, hsa-miR-378d, hsa-miR-378e, hsa-miR-378f, hsa-miR-378g,
hsa-miR-378h, hsa-miR-378i, hsa-miR-378j, hsa-miR-379-3p, hsa-miR-379-5p, hsa-miR-380-3p, hsa-miR-380-5p, hsa-miR-381-3p, hsa-miR-382-5p, hsa-miR-383-3p, hsa-miR-383-5p, hsa-miR-384, hsa-miR-3907, hsa-miR-3908, hsa-miR-3909, hsa-miR-3910, hsa-miR-3911, hsa-miR-3912-5p, hsa-miR-3913-3p, hsa-miR-3913-5p, hsa-miR-3914, hsa-miR-3915, hsa-miR-3916, hsa-miR-3917, hsa-miR-3918,
hsa-miR-3919, hsa-miR-3921, hsa-miR-3922-3p, hsa-miR-3922-5p, hsa-miR-3923, hsa-miR-3924, hsa-miR-3925-3p, hsa-miR-3925-5p, hsa-miR-3926, hsa-miR-3927-3p, hsa-miR-3927-5p, hsa-miR-3928-3p, hsa-miR-3928-5p, hsa-miR-3929, hsa-miR-3934-3p, hsa-miR-3934-5p, hsa-miR-3935, hsa-miR-3936, hsa-miR-3937, hsa-miR-3940-3p, hsa-miR-3940-5p, hsa-miR-3941, hsa-miR-3942-3p, hsa-miR-3942-5p, hsa-miR-3943,
hsa-miR-3944-5p, hsa-miR-3960, hsa-miR-3972, hsa-miR-3973, hsa-miR-3976, hsa-miR-3977, hsa-miR-3978, hsa-miR-409-5p, hsa-miR-410-3p, hsa-miR-411-3p, hsa-miR-411-5p, hsa-miR-412-3p, hsa-miR-421, hsa-miR-422a, hsa-miR-423-3p, hsa-miR-423-5p, hsa-miR-424-3p, hsa-miR-424-5p, hsa-miR-425-3p, hsa-miR-425-5p, hsa-miR-4251, hsa-miR-4252, hsa-miR-4253, hsa-miR-4254, hsa-miR-4255,
hsa-miR-4256, hsa-miR-4257, hsa-miR-4259, hsa-miR-4260, hsa-miR-4261, hsa-miR-4262, hsa-miR-4263, hsa-miR-4265, hsa-miR-4266, hsa-miR-4267, hsa-miR-4268, hsa-miR-4270, hsa-miR-4271, hsa-miR-4272, hsa-miR-4275, hsa-miR-4276, hsa-miR-4277, hsa-miR-4278, hsa-miR-4279, hsa-miR-4280, hsa-miR-4281, hsa-miR-4282, hsa-miR-4283, hsa-miR-4284, hsa-miR-4286,
hsa-miR-4287, hsa-miR-4288, hsa-miR-4289, hsa-miR-429, hsa-miR-4290, hsa-miR-4291, hsa-miR-4292, hsa-miR-4294, hsa-miR-4295, hsa-miR-4296, hsa-miR-4297, hsa-miR-4298, hsa-miR-4300, hsa-miR-4301, hsa-miR-4302, hsa-miR-4303, hsa-miR-4305, hsa-miR-4306, hsa-miR-4307, hsa-miR-4308, hsa-miR-4309, hsa-miR-431-5p, hsa-miR-4310, hsa-miR-4311, hsa-miR-4312,
hsa-miR-4313, hsa-miR-4314, hsa-miR-4315, hsa-miR-4316, hsa-miR-4318, hsa-miR-4319, hsa-miR-432-3p, hsa-miR-432-5p, hsa-miR-4320, hsa-miR-4322, hsa-miR-4323, hsa-miR-4324, hsa-miR-4325, hsa-miR-4326, hsa-miR-4327, hsa-miR-4328, hsa-miR-4329, hsa-miR-433-3p, hsa-miR-433-5p, hsa-miR-4330, hsa-miR-4418, hsa-miR-4420, hsa-miR-4421, hsa-miR-4422, hsa-miR-4423-5p,
hsa-miR-4424, hsa-miR-4425, hsa-miR-4426, hsa-miR-4428, hsa-miR-4429, hsa-miR-4430, hsa-miR-4431, hsa-miR-4432, hsa-miR-4433a-3p, hsa-miR-4433b-3p, hsa-miR-4433b-5p, hsa-miR-4434, hsa-miR-4435, hsa-miR-4436a, hsa-miR-4436b-3p, hsa-miR-4436b-5p, hsa-miR-4437, hsa-miR-4438, hsa-miR-4439, hsa-miR-4441, hsa-miR-4443, hsa-miR-4445-3p, hsa-miR-4445-5p, hsa-miR-4446-3p, hsa-miR-4446-5p,
hsa-miR-4447, hsa-miR-4448, hsa-miR-4449, hsa-miR-4450, hsa-miR-4451, hsa-miR-4453, hsa-miR-4455, hsa-miR-4457, hsa-miR-4458, hsa-miR-4462, hsa-miR-4463, hsa-miR-4464, hsa-miR-4465, hsa-miR-4466, hsa-miR-4467, hsa-miR-4468, hsa-miR-4469, hsa-miR-4470, hsa-miR-4471, hsa-miR-4472, hsa-miR-4474-3p, hsa-miR-4474-5p, hsa-miR-4475, hsa-miR-4476, hsa-miR-4478,
hsa-miR-448, hsa-miR-4480, hsa-miR-4481, hsa-miR-4482-3p, hsa-miR-4482-5p, hsa-miR-4483, hsa-miR-4484, hsa-miR-4485-5p, hsa-miR-4486, hsa-miR-4487, hsa-miR-4488, hsa-miR-4489, hsa-miR-4491, hsa-miR-4492, hsa-miR-4493, hsa-miR-4495, hsa-miR-4496, hsa-miR-4497, hsa-miR-4498, hsa-miR-4499, hsa-miR-449a, hsa-miR-449b-3p, hsa-miR-449b-5p, hsa-miR-449c-5p, hsa-miR-4500,
hsa-miR-4501, hsa-miR-4504, hsa-miR-4505, hsa-miR-4506, hsa-miR-4507, hsa-miR-4509, hsa-miR-450a-1-3p, hsa-miR-450a-2-3p, hsa-miR-450b-3p, hsa-miR-450b-5p, hsa-miR-4510, hsa-miR-4511, hsa-miR-4513, hsa-miR-4514, hsa-miR-4515, hsa-miR-4516, hsa-miR-4518, hsa-miR-4519, hsa-miR-451a, hsa-miR-451b, hsa-miR-452-3p, hsa-miR-452-5p, hsa-miR-4520-2-3p, hsa-miR-4520-3p, hsa-miR-4521,
hsa-miR-4522, hsa-miR-4524a-3p, hsa-miR-4524a-5p, hsa-miR-4524b-3p, hsa-miR-4524b-5p, hsa-miR-4525, hsa-miR-4527, hsa-miR-4528, hsa-miR-4529-3p, hsa-miR-4530, hsa-miR-4531, hsa-miR-4533, hsa-miR-4534, hsa-miR-4536-3p, hsa-miR-4536-5p, hsa-miR-4537, hsa-miR-4538, hsa-miR-4539, hsa-miR-454-3p, hsa-miR-455-3p, hsa-miR-455-5p, hsa-miR-4632-3p, hsa-miR-4632-5p, hsa-miR-4633-3p, hsa-miR-4635,
hsa-miR-4636, hsa-miR-4637, hsa-miR-4638-3p, hsa-miR-4638-5p, hsa-miR-4639-3p, hsa-miR-4639-5p, hsa-miR-4640-3p, hsa-miR-4640-5p, hsa-miR-4641, hsa-miR-4642, hsa-miR-4643, hsa-miR-4644, hsa-miR-4645-3p, hsa-miR-4645-5p, hsa-miR-4646-3p, hsa-miR-4646-5p, hsa-miR-4647, hsa-miR-4648, hsa-miR-4649-3p, hsa-miR-4649-5p, hsa-miR-4650-3p, hsa-miR-4650-5p, hsa-miR-4651, hsa-miR-4652-3p, hsa-miR-4652-5p,
hsa-miR-4653-3p, hsa-miR-4653-5p, hsa-miR-4654, hsa-miR-4655-5p, hsa-miR-4656, hsa-miR-4657, hsa-miR-4658, hsa-miR-4659a-3p, hsa-miR-4659a-5p, hsa-miR-4659b-3p, hsa-miR-4659b-5p, hsa-miR-466, hsa-miR-4660, hsa-miR-4661-3p, hsa-miR-4662a-3p, hsa-miR-4662a-5p, hsa-miR-4662b, hsa-miR-4663, hsa-miR-4664-5p, hsa-miR-4665-5p, hsa-miR-4666a-3p, hsa-miR-4666a-5p, hsa-miR-4666b, hsa-miR-4667-3p, hsa-miR-4667-5p,
hsa-miR-4668-3p, hsa-miR-4668-5p, hsa-miR-4671-3p, hsa-miR-4671-5p, hsa-miR-4672, hsa-miR-4673, hsa-miR-4674, hsa-miR-4675, hsa-miR-4676-3p, hsa-miR-4676-5p, hsa-miR-4677-3p, hsa-miR-4678, hsa-miR-4679, hsa-miR-4680-3p, hsa-miR-4680-5p, hsa-miR-4681, hsa-miR-4682, hsa-miR-4683, hsa-miR-4684-3p, hsa-miR-4684-5p, hsa-miR-4685-3p, hsa-miR-4685-5p, hsa-miR-4687-5p, hsa-miR-4688, hsa-miR-4689,
hsa-miR-4690-3p, hsa-miR-4690-5p, hsa-miR-4691-5p, hsa-miR-4692, hsa-miR-4693-3p, hsa-miR-4693-5p, hsa-miR-4694-3p, hsa-miR-4694-5p, hsa-miR-4695-3p, hsa-miR-4695-5p, hsa-miR-4696, hsa-miR-4697-3p, hsa-miR-4697-5p, hsa-miR-4698, hsa-miR-4699-3p, hsa-miR-4699-5p, hsa-miR-4700-3p, hsa-miR-4700-5p, hsa-miR-4701-3p, hsa-miR-4701-5p, hsa-miR-4703-5p, hsa-miR-4704-3p, hsa-miR-4704-5p, hsa-miR-4706, hsa-miR-4707-3p,
hsa-miR-4707-5p, hsa-miR-4708-3p, hsa-miR-4708-5p, hsa-miR-4709-3p, hsa-miR-4709-5p, hsa-miR-4710, hsa-miR-4711-3p, hsa-miR-4711-5p, hsa-miR-4712-3p, hsa-miR-4712-5p, hsa-miR-4713-3p, hsa-miR-4713-5p, hsa-miR-4714-3p, hsa-miR-4714-5p, hsa-miR-4715-3p, hsa-miR-4715-5p, hsa-miR-4716-3p, hsa-miR-4716-5p, hsa-miR-4717-3p, hsa-miR-4717-5p, hsa-miR-4718, hsa-miR-4719, hsa-miR-4720-3p, hsa-miR-4720-5p, hsa-miR-4721
